# Elevated tissue sphingomyelin concentration

Organism: Homo sapiens
Source: Human Phenotype Ontology gene annotations

Concentration of sphoingomyelin in tissues above the upper limit of normal.

Genes with this phenotype in their diseases (1):
- SMPD1 (sphingomyelin phosphodiesterase 1): Infantile neurovisceral acid sphingomyelinase deficiency (ORPHA:77292, very frequent)

Identifier: HP:6000292
Parent terms: is a Abnormal muscle tissue metabolite concentration
